Factor: RFX1 (regulatory factor X1) (part 1 of 4)
Species: Homo sapiens
Database: GTRD 20.06
Method: at least one ChIP-seq meta-cluster of the factor in the promoter, -1000 to +100 bp from the transcription start site

Bound genes (10162):
A2M-AS1, AAAS, AADACP1, AAGAB, AAK1, AAMDC, AAMP, AANAT, AAR2, AARS1, AARS2, AARSD1, AASDH, AASDHPPT, AASS, ABAT, ABCA1, ABCA10, ABCA11P, ABCA5, ABCB4, ABCB6, ABCB7, ABCB8, ABCB9,
ABCC10, ABCC11, ABCC5, ABCC5-AS1, ABCC8, ABCD1, ABCD2, ABCD3, ABCD4, ABCE1, ABCF1, ABCF2, ABCF3, ABCG1, ABHD10, ABHD11, ABHD13, ABHD14B, ABHD17C, ABHD18, ABHD2, ABHD5, ABHD6, ABI1, ABI2,
ABITRAM, ABLIM1, ABLIM2, ABLIM3, ABR, ABRACL, ABRAXAS2, ABT1, ABTB2, AC002310.2, AC002310.4, AC002470.1, AC003991.1, AC004147.1, AC004466.3, AC004494.1, AC004706.1, AC004803.1, AC004832.5, AC004895.1, AC005005.3, AC005100.1, AC005256.1, AC005280.1, AC005304.1,
AC005324.5, AC005332.1, AC005332.2, AC005342.1, AC005520.5, AC005523.1, AC005625.1, AC005696.1, AC005779.1, AC005832.1, AC005899.8, AC006017.1, AC006026.3, AC006238.1, AC006299.1, AC006504.7, AC006547.2, AC007029.1, AC007347.1, AC007389.5, AC007405.3, AC007552.2, AC007637.1, AC007639.1, AC007686.2,
AC007780.1, AC007834.1, AC007881.3, AC007950.2, AC008572.1, AC008655.2, AC008667.3, AC008686.1, AC008735.2, AC008738.1, AC008764.6, AC008897.2, AC009093.4, AC009126.1, AC009133.2, AC009163.7, AC009309.1, AC009495.3, AC009831.1, AC009961.1, AC010271.2, AC010319.3, AC010319.5, AC010320.4, AC010336.1,
AC010654.1, AC010761.2, AC010761.6, AC010969.1, AC010997.5, AC011333.1, AC011396.3, AC011445.2, AC011462.3, AC011466.1, AC011468.5, AC011481.1, AC011498.1, AC011509.2, AC012150.1, AC012306.2, AC012313.7, AC012363.1, AC012501.2, AC012615.1, AC012615.4, AC013394.1, AC013403.2, AC013546.1, AC013565.3,
AC015563.2, AC015726.1, AC015795.1, AC015802.1, AC015802.4, AC015813.4, AC015845.2, AC015909.4, AC016257.1, AC016586.1, AC016588.2, AC016738.1, AC018541.1, AC018558.1, AC018558.2, AC018653.1, AC019118.2, AC019254.1, AC019349.1, AC020659.2, AC020897.1, AC020910.5, AC020922.4, AC021016.3, AC021491.1,
AC021506.1, AC021678.2, AC022007.1, AC022098.2, AC022098.4, AC022201.2, AC022509.3, AC022916.1, AC023509.3, AC023669.1, AC023825.2, AC023830.2, AC024575.1, AC024619.1, AC024651.2, AC025262.1, AC025278.1, AC025280.1, AC025287.2, AC025437.2, AC025580.3, AC025766.1, AC026191.1, AC026316.2, AC026336.2,
AC026391.1, AC026401.2, AC026458.2, AC026471.1, AC026765.2, AC026950.2, AC027088.1, AC027088.2, AC027277.2, AC027307.1, AC027644.3, AC027796.1, AC032019.2, AC034102.3, AC034102.6, AC040914.1, AC044839.2, AC044849.1, AC051619.6, AC053503.5, AC055811.3, AC063923.2, AC063976.1, AC067930.1, AC068057.1,
AC068205.1, AC068205.2, AC068724.1, AC068792.1, AC068831.6, AC069213.1, AC069285.2, AC073050.1, AC073263.1, AC073263.2, AC073314.1, AC073316.1, AC073389.1, AC073610.2, AC074032.1, AC074050.2, AC074138.1, AC074212.1, AC078883.2, AC078929.1, AC079336.1, AC079447.1, AC079834.2, AC079907.1, AC082651.4,
AC083843.2, AC083880.1, AC084018.1, AC084211.1, AC087301.1, AC087752.3, AC090360.1, AC090559.2, AC090607.5, AC090826.2, AC090948.2, AC090970.2, AC091212.1, AC091965.1, AC092067.1, AC092162.2, AC092447.4, AC092634.4, AC092800.1, AC092920.1, AC092944.1, AC092954.1, AC093074.1, AC093117.1, AC093249.2,
AC093424.1, AC093503.1, AC093512.1, AC093904.1, AC096637.1, AC096921.2, AC098850.2, AC099541.1, AC099684.3, AC100788.1, AC100830.2, AC100835.1, AC103564.1, AC103724.3, AC103952.1, AC104123.1, AC104461.1, AC104472.1, AC104532.2, AC104653.2, AC104662.2, AC104825.1, AC104985.2, AC105105.4, AC105137.2,
AC105150.1, AC105275.1, AC105935.1, AC106028.4, AC108002.1, AC108136.1, AC109309.1, AC110285.4, AC110769.2, AC112484.1, AC113391.2, AC114271.1, AC114401.1, AC114814.1, AC114956.1, AC114956.3, AC115618.1, AC116025.2, AC116351.2, AC118553.1, AC119800.1, AC120024.1, AC121338.2, AC121757.1, AC122136.1,
AC123595.2, AC123912.2, AC124067.4, AC124069.1, AC126118.1, AC127002.2, AC128687.2, AC128709.1, AC130371.1, AC130710.1, AC131212.1, AC132872.1, AC133550.3, AC133552.5, AC134349.1, AC135178.4, AC137590.2, AC137630.3, AC137834.2, AC139149.1, AC142472.1, AC144836.1, AC145124.1, AC145207.2, AC145285.3,
AC145285.6, AC145625.1, AC231533.1, AC233280.1, AC233702.9, AC233992.3, AC243571.2, AC245014.1, AC245052.1, ACAA1, ACAA2, ACACA, ACACB, ACAD10, ACAD11, ACAD8, ACADSB, ACADVL, ACAP1, ACAP2, ACBD3, ACBD7, ACCS, ACD, ACE2,
ACE2-DT, ACER2, ACIN1, ACKR2, ACLY, ACO2, ACOT1, ACOT12, ACOT13, ACOT7, ACOT8, ACOT9, ACOX1, ACOX3, ACP2, ACSBG2, ACSL4, ACSM1, ACTB, ACTG1, ACTL6A, ACTL6B, ACTN1, ACTN1-DT, ACTN3,
ACTR10, ACTR1B, ACTR2, ACTR3, ACTR3-AS1, ACTR3B, ACTR3C, ACTR6, ACTRT2, ACVR1, ACVR1B, ACVRL1, ACY1, ACY3, ACYP1, ACYP2, AD000671.3, ADA2, ADAM11, ADAM22, ADAM32, ADAM9, ADAMTS17, ADAMTS2, ADAMTS3,
ADAMTSL5, ADAP1, ADAP2, ADARB1, ADAT1, ADAT2, ADAT3, ADCK5, ADCY2, ADCY3, ADCY7, ADD1, ADGB, ADGB-DT, ADGRA1, ADGRB1, ADGRB2, ADGRD1, ADGRE2, ADGRE3, ADGRF3, ADGRG1, ADGRG6, ADGRL1, ADGRL1-AS1,
ADH5, ADI1, ADIPOR1, ADIPOR2, ADIRF, ADISSP, ADK, ADM, ADPGK, ADPGK-AS1, ADPRM, ADSL, ADTRP, AEN, AF001550.1, AF111167.1, AF111169.2, AF129408.1, AF213884.3, AFAP1, AFAP1L2, AFF1, AFF4-DT, AFG1L, AFG2B,
AFG3L2, AFMID, AFTPH, AGAP1, AGAP2-AS1, AGAP3, AGBL1-AS1, AGBL2, AGBL3, AGBL4, AGBL5, AGFG1, AGFG2, AGGF1, AGO1, AGO3, AGPAT1, AGPAT3, AGPAT4, AGPAT5, AGPS-DT, AGR3, AGTPBP1, AGTRAP, AHCTF1,
AHCY, AHCYL1, AHCYL2, AHI1, AHI1-DT, AHRR, AHSA1, AHSA2P, AIFM1, AIFM2, AIG1, AIMP2, AIP, AIRIM, AJM1, AJUBA, AK1, AK2, AK3, AK6, AK7, AK8, AK9, AKAP1, AKAP10,
AKAP11, AKAP13, AKAP14, AKAP17A, AKAP3, AKAP6, AKAP8, AKAP8L, AKAP9, AKIP1, AKIRIN1, AKIRIN2, AKNA, AKR1A1, AKR7A2, AKT1S1, AKTIP, AL008635.1, AL008721.2, AL020997.2, AL021878.2, AL022157.1, AL022318.1, AL023693.1, AL023806.1,
AL031123.2, AL031432.3, AL031600.2, AL031665.2, AL034428.1, AL034548.1, AL035415.1, AL035420.3, AL080276.2, AL096869.3, AL109614.1, AL118558.3, AL121761.1, AL121820.2, AL121944.1, AL121970.1, AL122034.1, AL132801.1, AL133232.1, AL133297.1, AL133304.1, AL133304.2, AL133346.1, AL135902.2, AL136131.2,
AL136361.1, AL137009.1, AL137027.1, AL137078.2, AL137796.1, AL137802.2, AL137856.1, AL138762.1, AL138808.1, AL138831.1, AL138831.2, AL138966.2, AL139023.1, AL139035.1, AL139120.1, AL139286.2, AL139384.2, AL139424.1, AL157414.1, AL158196.1, AL158211.3, AL158835.2, AL161421.1, AL161756.1, AL161785.3,
AL161937.1, AL162171.1, AL162394.1, AL162713.1, AL353622.2, AL353651.1, AL353708.1, AL353708.3, AL353771.1, AL353801.3, AL353803.5, AL354726.1, AL354919.2, AL355001.2, AL355472.2, AL355483.1, AL356019.1, AL356441.1, AL356488.2, AL357078.1, AL357127.1, AL358790.1, AL359258.2, AL359317.1, AL359397.1,
AL359878.1, AL360012.1, AL360268.1, AL365181.1, AL365436.2, AL389889.1, AL390816.2, AL390866.1, AL390961.1, AL391069.3, AL391097.1, AL391834.2, AL392046.1, AL392083.1, AL449423.1, AL450267.1, AL512357.1, AL513314.1, AL513320.1, AL513523.3, AL583722.3, AL583856.2, AL589642.1, AL589739.1, AL589743.4,
AL590302.1, AL590714.1, AL590787.1, AL591503.1, AL592114.3, AL592146.1, AL603840.1, AL627171.1, AL645608.1, AL645941.3, AL683807.2, AL691403.2, AL691482.3, ALAD, ALAS1, ALDH1A2, ALDH1L1, ALDH3A2, ALDH3B1, ALDH3B2, ALDH5A1, ALDH7A1, ALDH9A1, ALDOA, ALDOC,
ALG1, ALG10, ALG10B, ALG11, ALG13, ALG2, ALG3, ALG5, ALG8, ALKBH1, ALKBH4, ALKBH5, ALKBH6, ALKBH7, ALKBH8, ALMS1, ALOXE3, ALPK1, ALS2, ALYREF, AMBRA1, AMD1, AMDHD1, AMHR2, AMMECR1,
AMMECR1L, AMN1, AMPD2, AMPD3, AMT, AMZ1, AMZ2, AMZ2P1, ANAPC1, ANAPC10, ANAPC11, ANAPC13, ANAPC16, ANAPC2, ANAPC4, ANAPC5, ANAPC7, ANGEL1, ANGPTL4, ANK2, ANK3, ANKEF1, ANKFN1, ANKFY1, ANKH,
ANKHD1, ANKHD1-DT, ANKHD1-EIF4EBP3, ANKIB1, ANKLE2, ANKMY1, ANKMY2, ANKRA2, ANKRD11, ANKRD11-AS3, ANKRD11-DT, ANKRD13A, ANKRD13D, ANKRD16, ANKRD17, ANKRD17-DT, ANKRD19P, ANKRD20A5P, ANKRD24, ANKRD26, ANKRD27, ANKRD33BP1, ANKRD34A, ANKRD36, ANKRD37,
ANKRD42, ANKRD42-DT, ANKRD44, ANKRD45, ANKRD50, ANKRD53, ANKRD54, ANKRD55-AS1, ANKS1A, ANKS3, ANKUB1, ANKZF1, ANLN, ANO10, ANO3, ANO6, ANO7, ANP32A, ANP32B, ANP32E, ANTXR2, ANXA1, ANXA11, ANXA2, ANXA2R-AS1,
ANXA4, AOC1, AOPEP, AP000347.2, AP000350.5, AP000769.2, AP000936.1, AP001062.2, AP001107.5, AP001160.2, AP001160.3, AP001178.1, AP001178.2, AP001267.1, AP001267.2, AP001269.4, AP001271.1, AP001372.1, AP001412.1, AP001437.1, AP002478.2, AP002761.2, AP003059.1, AP003068.1, AP003385.3,
AP003419.2, AP003717.1, AP003774.1, AP005329.3, AP1AR, AP1G1, AP1G2, AP1M1, AP1M2, AP1S1, AP1S2, AP1S3, AP2A1, AP2A2, AP2B1, AP2S1, AP3B1, AP3D1, AP3M2, AP3S1, AP3S2, AP4B1, AP4M1, APBA3, APBB1,
APBB2, APBB3, APC, APC2, APCDD1, APEX1, APEX2, APH1A, API5, APIP, APLP1, APMAP, APOBEC3C, APOBEC3D, APOBEC4, APOL1, APOLD1, APOO, APOOL, APPBP2, APPL1, APPL2, APTR, APTX, AQP10,
AQP2, AQP8, AQR, ARAP1, ARB2A, AREG, AREL1, ARF3, ARF4, ARFGAP1, ARFGEF2, ARFIP1, ARFIP2, ARG2, ARGLU1, ARHGAP1, ARHGAP10, ARHGAP18, ARHGAP19, ARHGAP19-SLIT1, ARHGAP21, ARHGAP23, ARHGAP25, ARHGAP26, ARHGAP27,
ARHGAP31-AS1, ARHGAP32, ARHGAP33, ARHGAP35, ARHGAP4, ARHGAP5, ARHGDIG, ARHGEF1, ARHGEF10, ARHGEF17, ARHGEF2, ARHGEF26, ARHGEF26-AS1, ARHGEF28, ARHGEF3, ARHGEF3-AS1, ARHGEF37, ARHGEF38, ARHGEF4, ARHGEF40, ARHGEF5, ARHGEF9, ARID1A, ARID1B, ARID2,
ARID3B, ARID3C, ARID4A, ARID4B, ARIH1, ARIH2, ARIH2OS, ARK2C, ARL13B, ARL14, ARL14EP, ARL14EPL, ARL15, ARL16, ARL2BP, ARL3, ARL4A, ARL4D, ARL5A, ARL5B, ARL6, ARL6IP6, ARMC1, ARMC10, ARMC2,
ARMC3, ARMC6, ARMC8, ARMC9, ARMCX5, ARMCX5-GPRASP2, ARMH1, ARMH3, ARMH4, ARNT, ARPC2, ARPC5, ARPC5L, ARPP19, ARRDC3, ARRDC3-AS1, ARRDC4, ARSA, ARSG, ARSJ, ARSK, ASAH1, ASAP1, ASB1, ASB16-AS1,
ASB4, ASB7, ASB8, ASCC1, ASF1A, ASF1B, ASH1L, ASH2L, ASIC3, ASL, ASMER1, ASNS, ASNSD1, ASPDH, ASPH, ASPHD2, ASPM, ASTE1, ASTN2, ASXL1, ASXL2, ATAD2, ATAD2B, ATAD3A, ATAD3B,
ATAT1, ATF4, ATF6B, ATF7, ATF7-NPFF, ATF7IP, ATF7IP2, ATG10, ATG101, ATG12, ATG13, ATG14, ATG2A, ATG2B, ATG4A, ATG4C, ATG5, ATG7, ATG9A, ATIC, ATL1, ATL2, ATM, ATOSA, ATP10D,
ATP11A, ATP11B, ATP11C, ATP13A1, ATP13A4, ATP1A1, ATP23, ATP2A2, ATP2B2, ATP2B4, ATP2C1, ATP2C2, ATP4A, ATP5F1A, ATP5F1C, ATP5F1E, ATP5IF1, ATP5MC1, ATP5MC2, ATP5MC3, ATP5ME, ATP5MF, ATP5MF-PTCD1, ATP5MG, ATP5MK,
ATP5PB, ATP5PF, ATP5PO, ATP6AP1, ATP6AP1-DT, ATP6AP2, ATP6V0A1, ATP6V0A2, ATP6V0B, ATP6V0D1-DT, ATP6V0E1, ATP6V0E2, ATP6V1A, ATP6V1D, ATP6V1E1, ATP6V1F, ATP6V1G1, ATP6V1H, ATP7B, ATP8A1, ATP8B1, ATP8B2, ATP9B, ATPAF2, ATPSCKMT,
ATR, ATRAID, ATRN, ATRX, ATXN2, ATXN2-AS, ATXN2L, ATXN7L1, ATXN7L2, ATXN7L3, ATXN7L3B, AUNIP, AUP1, AURKA, AURKAIP1, AURKB, AVL9, AVPI1, AXDND1, AXL, AZI2, AZIN1, AZIN2, B2M, B3GALNT2,
B3GALT5, B3GALT9, B3GAT3, B3GNT2, B3GNT3, B3GNT5, B4GALNT3, B4GALT1, B4GALT4, B9D1, B9D2, BABAM2, BACH1-IT3, BAD, BAG2, BAG6, BAHCC1, BAHD1, BAIAP2, BAIAP2-DT, BAIAP3, BANCR, BANF1, BASP1, BATF3,
BAZ1A, BAZ1A-AS1, BAZ1B, BAZ2B, BBC3, BBIP1, BBLN, BBOF1, BBOX1, BBOX1-AS1, BBS1, BBS10, BBS12, BBS2, BBS4, BBS5, BBS7, BBS7-DT, BBS9, BBX, BCAP29, BCAP31, BCAR1, BCAS2, BCAS3,
BCAT1, BCAT2, BCCIP, BCDIN3D, BCDIN3D-AS1, BCKDHA, BCL10, BCL11A, BCL2L1, BCL2L11, BCL2L13, BCL2L2, BCL2L2-PABPN1, BCL9, BCLAF1, BCO1, BCO2, BCOR, BCORL1, BDKRB1, BDKRB2, BDNF-AS, BDP1, BECN1, BEND7,
BET1, BET1L, BEX3, BFSP1, BHLHE41, BICDL1, BICRA, BICRAL, BIN3, BIRC7, BLCAP, BLM, BLOC1S1, BLOC1S2, BLOC1S6, BLTP1, BLTP2, BLVRA, BLVRB, BLZF1, BMAL1, BMERB1, BMF, BMI1, BMP2K,
BMP8B, BMPER, BMS1, BMS1P4, BMS1P4-AGAP5, BNIP2, BNIP3L, BOD1L1, BORCS5, BORCS7, BORCS8, BPHL, BPNT1, BPNT2, BPTF, BRAF, BRAP, BRAT1, BRCA1, BRCC3, BRD1, BRD10, BRD2, BRD3, BRD3OS,
BRD7, BRD8, BRF1, BRF2, BRI3, BRINP2, BRIP1, BRIX1, BRK1, BRMS1, BRMS1L, BRPF3, BRSK2, BRWD3, BSCL2, BSDC1, BSG, BSN, BSN-DT, BTAF1, BTBD1, BTBD17, BTBD19, BTBD3, BTBD3-AS1,
BTBD6, BTBD7, BTBD8, BTBD9, BTD, BTF3, BTG1, BTK, BTN2A1, BTN2A2, BTN3A2, BTNL12P, BTRC, BUB1, BUB1B, BUD13, BUD13-DT, BUD23, BUD31, BX284668.6, BZW1, BZW2, C10orf113, C10orf143, C10orf53,
C10orf67, C10orf67-AS1, C10orf88, C10orf88B, C10orf95, C10orf95-AS1, C11orf16, C11orf24, C11orf52, C11orf65, C11orf71, C11orf97, C12orf43, C12orf57, C12orf60, C12orf75, C12orf76, C14orf119, C14orf93, C15orf40, C15orf61, C16orf46, C16orf82, C16orf86, C16orf95,
C16orf95-DT, C16orf96, C17orf100, C17orf58, C17orf75, C18orf54, C19orf38, C19orf44, C19orf47, C19orf48P, C19orf53, C19orf81, C1D, C1GALT1, C1orf105, C1orf122, C1orf159, C1orf198, C1orf226, C1orf50, C1orf52, C1orf53, C1orf74, C1orf87, C1QBP,
C1QL4, C1QTNF6, C1S, C20orf96, C21orf58, C22orf15, C22orf23, C22orf39, C22orf42, C22orf46P, C2CD2L, C2CD3, C2CD4A, C2CD5, C2orf15, C2orf42, C2orf76, C2orf80, C2orf92, C3, C3orf38, C3orf86P, C4orf33, C4orf36, C4orf51,
C5AR1, C5orf15, C5orf24, C5orf34, C6, C6orf118, C6orf120, C6orf141, C6orf163, C6orf52, C6orf62, C6orf89, C7orf57, C8orf34, C8orf44, C8orf48, C8orf74, C8orf76, C8orf82, C9orf40, C9orf43, C9orf78, CA1, CA11, CA5B,
CA5BP1, CAAP1, CABCOCO1, CABIN1, CABLES1, CABYR, CACNA1A, CACNA2D4, CACNB1, CACNB2, CACNB3, CACNG6, CACTIN, CACUL1, CACYBP, CAD, CAGE1, CALCOCO2, CALM1, CALM2, CALM3, CALML4, CALR, CALR3, CALU,
CALY, CAMK1D, CAMK1G, CAMK2A, CAMK2D, CAMKMT, CAMLG, CAMSAP1, CAMTA1, CAND1, CANT1, CANX, CAP1, CAPN10, CAPN10-DT, CAPN8, CAPNS1, CAPS, CAPS2, CAPSL, CAPSL-DT, CAPZA1, CAPZA2, CAPZB, CARD19,
CARD8, CARD8-AS1, CARF, CARHSP1, CARHSP1-DT, CARM1, CARNMT1, CARS1, CARS2, CASC2, CASC3, CASD1, CASP2, CASP7, CASP8, CASP8AP2, CASP9, CAST, CASZ1, CAT, CATIP, CATIP-AS1, CATSPERB, CATSPERD, CATSPERG,
CAV2-DT, CBFA2T2, CBFB, CBLB, CBLN2, CBR3-AS1, CBR4, CBX1, CBX3, CBX3P2, CBX5, CBX6, CBX7, CBX8, CBY1, CC2D2A, CCAR1, CCAR2, CCDC107, CCDC110, CCDC121, CCDC124, CCDC125, CCDC127, CCDC13,
CCDC134, CCDC136, CCDC138, CCDC14, CCDC146, CCDC148, CCDC15, CCDC150, CCDC157, CCDC159, CCDC160, CCDC162P, CCDC163, CCDC170, CCDC171, CCDC175, CCDC18, CCDC180, CCDC181, CCDC183, CCDC184, CCDC186, CCDC187, CCDC191, CCDC192,
CCDC24, CCDC25, CCDC28A, CCDC28A-AS1, CCDC30, CCDC32, CCDC33, CCDC34, CCDC38, CCDC39-AS1, CCDC40, CCDC42, CCDC43, CCDC50, CCDC51, CCDC57, CCDC59, CCDC60, CCDC61, CCDC66, CCDC71, CCDC74A, CCDC74B, CCDC77, CCDC78,
CCDC82, CCDC83, CCDC86, CCDC87, CCDC88B, CCDC89, CCDC9, CCDC92, CCDC92B, CCDC97, CCER1, CCHCR1, CCL18, CCL27, CCN3, CCNA1, CCNB1, CCNC, CCND3, CCNDBP1, CCNE2, CCNG2, CCNH, CCNI, CCNJ,
CCNK, CCNL1, CCNL2, CCNO, CCNO-DT, CCNT1, CCNT2, CCNY, CCNYL1, CCNYL7, CCP110, CCPG1, CCS, CCSER1, CCSER2, CCT2, CCT3, CCT4, CCT5, CCT6A, CCT6P1, CCT7, CCT8, CCZ1, CCZ1P1,
CD101-AS1, CD109, CD151, CD164, CD320, CD55, CD58, CD59, CD6, CD63, CD68, CD82, CD83, CDA, CDADC1, CDC14A, CDC20, CDC20-DT, CDC23, CDC25B, CDC25C, CDC26, CDC37, CDC37L1, CDC37L1-DT,
CDC42, CDC42BPA, CDC42EP2, CDC42EP4, CDC42SE1, CDC50A, CDC50B, CDC5L, CDC6, CDC7, CDC73, CDCA3, CDCA4, CDCA5, CDCA7L, CDH1, CDH13-AS2, CDH22, CDH26, CDH3, CDH4-AS1, CDHR1, CDHR3, CDHR4, CDIPT,
CDIPTOSP, CDK1, CDK10, CDK11A, CDK11B, CDK12, CDK13, CDK15, CDK16, CDK17, CDK18, CDK19, CDK2, CDK20, CDK2AP2, CDK4, CDK5, CDK5R1, CDK5RAP1, CDK5RAP3, CDK7, CDK8, CDK9, CDKAL1, CDKL1,
CDKL2, CDKL3, CDKL5, CDKN1A, CDKN1B, CDKN2A, CDKN2AIP, CDKN2B, CDKN2C, CDKN2D, CDKN3, CDNF, CDR2, CDR2-DT, CDR2L, CDS1, CDS2, CDSN, CDX2, CEACAM19, CEACAM21, CEACAM5, CEACAM7, CEBPB, CEBPB-AS1,
CEBPG, CEBPZ, CELF1, CELF2-AS2, CELF3, CELF4, CELF6, CELSR1, CELSR2, CELSR3, CEMIP, CEMIP2, CEMP1, CENATAC, CENPA, CENPBD1P, CENPC, CENPE, CENPF, CENPH, CENPK, CENPM, CENPN, CENPP, CENPS,
CENPS-CORT, CENPT, CENPU, CEP104, CEP112, CEP120, CEP126, CEP128, CEP131, CEP135, CEP15, CEP152, CEP162, CEP164, CEP170, CEP19, CEP192, CEP20, CEP250, CEP290, CEP295NL, CEP350, CEP41, CEP43, CEP44,
CEP57, CEP57L1, CEP63, CEP68, CEP70, CEP83, CEP83-DT, CEP89, CEP97, CERKL, CERS6, CERT1, CETN2, CETN3, CETN3-AS1, CFAP107, CFAP119, CFAP126, CFAP141, CFAP144, CFAP157, CFAP161, CFAP184, CFAP20, CFAP206,
CFAP20DC, CFAP210, CFAP221, CFAP251, CFAP263, CFAP276, CFAP298, CFAP298-TCP10L, CFAP299, CFAP300, CFAP36, CFAP410, CFAP418, CFAP43, CFAP44, CFAP45, CFAP46, CFAP47, CFAP52, CFAP53, CFAP54, CFAP57, CFAP58, CFAP58-DT, CFAP61,
CFAP65, CFAP68, CFAP69, CFAP70, CFAP73, CFAP74, CFAP77, CFAP90, CFAP91, CFAP92, CFAP95, CFAP95-DT, CFAP96, CFAP97, CFAP97D2, CFAP99, CFDP1, CFL1, CFLAR, CGAS, CGB7, CGGBP1, CGRRF1, CHAC1, CHCHD1,
CHCHD2, CHCHD3, CHCHD4, CHCHD5, CHCHD6, CHD1, CHD2, CHD3, CHD4, CHD5, CHD6, CHD7, CHD8, CHD9NB, CHEK1, CHEK2, CHERP, CHGA, CHIC2, CHKA, CHKB, CHKB-CPT1B, CHKB-DT, CHLSN, CHM,
CHMP1A, CHMP1B, CHMP2A, CHMP2B, CHMP3, CHMP4A, CHMP4B, CHMP4C, CHMP7, CHN1, CHORDC1, CHP1, CHPF2, CHRAC1, CHRM1, CHRNA1, CHRNA3, CHRNB2, CHST11, CHST12, CHST14, CHTF18, CHUK, CHURC1, CHURC1-FNTB,
CIAO1, CIAO2A, CIAO3, CIAPIN1, CIB1, CIB2, CIB4, CIBAR1, CIBAR1-DT, CIBAR2, CIC, CIDEB, CIDECP1, CIITA, CILK1, CIMAP1B, CIMAP1C, CIMAP3, CIMIP1, CIMIP2C, CIMIP4, CIMIP5, CIMIP6, CINP, CIP2A,
CIPC, CIRBP, CIRSR, CISD2, CISD3, CISH, CISTR, CIT, CITED2, CKAP2, CKAP2-DT, CKAP2L, CKAP5, CKLF, CKLF-CMTM1, CKMT2-AS1, CKS1B, CKS2, CLASP1, CLASRP, CLBA1, CLCN3, CLCN3P1, CLCN6, CLDN12,
CLDN16, CLDN2, CLDN20, CLDN3, CLDN4, CLDN6, CLDN7, CLDN9, CLEC3A, CLEC4OP, CLHC1, CLIC1, CLIC5, CLINT1, CLIP4, CLK2, CLK3, CLK4, CLMP, CLN8, CLN8-AS1, CLNS1A, CLOCK, CLP1, CLPB,
CLPTM1, CLPTM1L, CLPX, CLRN3, CLSPN, CLSTN3, CLTA, CLTC, CLTCL1, CLU, CLUH, CLUHP3, CLVS1, CLXN, CLYBL, CMBL, CMC2, CMC4, CMTM3, CMTM8, CMTR1, CMTR2, CNBP, CNDP2, CNEP1R1,
CNGA1, CNGA4, CNGB1, CNIH1, CNIH2, CNIH4, CNKSR1, CNNM4, CNOT1, CNOT10, CNOT12, CNOT3, CNOT4, CNOT6, CNOT6L, CNOT8, CNPY2, CNPY4, CNTD1, CNTLN, CNTN3, CNTRL, CNTROB, COA1, COA4,
COA6, COA6-AS1, COA8, COASY, COBL, COG1, COG2, COG6, COG7, COG8, COIL, COL16A1, COL1A1, COL2A1, COL4A2, COL6A2, COLGALT1, COMMD1, COMMD2, COMMD3, COMMD3-BMI1, COMMD4, COMMD6, COMMD8, COMMD9,
COMT, COP1, COPA, COPB2, COPB2-DT, COPG1, COPRS, COPS2, COPS3, COPS4, COPS5, COPS7A, COPS7B, COPS8-DT, COPZ1, COQ10A, COQ2, COQ4, COQ5, COQ6, COQ7, COQ7-DT, COQ8A, COQ8B, COQ9,
CORO1C, CORO2A, CORO2B, CORO7, COX10, COX10-DT, COX11, COX14, COX15, COX16, COX17, COX5A, COX5B, COX6A1, COX6B1, COX7A2, COX7A2L, COX7C, COXFA4, COXFA4L2, CPA5, CPAMD8, CPAP, CPB2-AS1, CPD,
CPEB2, CPEB2-DT, CPEB3, CPEB4, CPLANE1, CPLANE2, CPNE1, CPNE2, CPNE3, CPOX, CPS1, CPSF1, CPSF2, CPSF4, CPSF6, CPT2, CR936218.1, CRABP2, CRACDL, CRADD, CRAMP1, CRAT, CRB3, CREB1, CREB3,
CREB3L4, CREB5, CREBL2, CREBRF, CREBZF, CREG1, CREM, CRHBP, CRIP2, CRIPT, CRISP1, CRK, CRKL, CRLS1, CRNKL1, CROCC2, CROCCP2, CROCCP3, CROT, CRPPA, CRPPA-AS1, CRTC1, CRTC3-AS1, CRY1, CRY2,
CRYBA2, CRYBB2P1, CRYBG3, CRYZL1, CRYZL2P, CRYZL2P-SEC16B, CS, CSAG1, CSAG4, CSDE1, CSE1L-DT, CSF2RA, CSNK1A1, CSNK1D, CSNK1G1, CSNK1G2, CSNK1G3, CSNK2B, CSRNP2, CSRNP3, CSRP2, CSTF1, CSTF2, CSTPP1, CT45A10,
CT75, CTBP1, CTBP2, CTCF, CTCFL, CTDSP1, CTDSP2, CTDSPL2, CTNNA1, CTNNA1-AS1, CTNNA2, CTNNB1, CTNNBIP1, CTNNBL1, CTNND1, CTNND2, CTPS2, CTR9, CTSA, CTSB, CTSL, CTSV, CTU1, CTXN1, CTXN2,
CTXND2, CUEDC1, CUEDC2, CUL3, CUL4B, CUL5, CUL7, CUTA, CUTC, CWC15, CWC22, CWC25, CWC27, CWF19L1, CWF19L2, CXADR, CXCL3, CXorf58, CXXC1, CXXC4-AS1, CYB561, CYB561A3, CYB561D2, CYB5A, CYB5B,
CYB5D1, CYB5D2, CYB5R1, CYB5R4, CYB5R5, CYBA, CYBC1, CYC1, CYCS, CYFIP1, CYP11A1, CYP19A1, CYP20A1, CYP27A1, CYP39A1, CYP3A43, CYP46A1, CYP4B1, CYP4F11, CYP4F12, CYP51A1, CYP51A1-AS1, CYRIB, CYSLTR2, CYSRT1,
CYSTM1, CYTH2, DAB1, DAB1-AS1, DAB2IP, DACT3, DAD1, DAG1, DAGLA, DALRD3, DANCR, DAP3, DAPK3, DAPP1, DARS1-AS1, DAW1, DAXX, DAZAP2, DBF4, DBF4B, DBI, DBIL5P, DBNL, DBP, DBR1,
DBT, DCAF1, DCAF12, DCAF15, DCAF16, DCAF17, DCAF6, DCAF7, DCAF8, DCBLD2, DCDC1, DCDC2B, DCLRE1B, DCLRE1C, DCP1A, DCP1B, DCP2, DCST2, DCTN1, DCTN1-AS1, DCTN3, DCTPP1, DCUN1D3, DCUN1D4, DCUN1D5,
DDC-AS1, DDHD1, DDI2, DDIAS, DDIT3, DDIT4, DDO, DDOST, DDR1, DDRGK1, DDX1, DDX10, DDX17, DDX18, DDX19A, DDX19A-DT, DDX19B, DDX21, DDX23, DDX24, DDX25, DDX27, DDX31, DDX39A, DDX39B,
DDX39B-AS1, DDX3X, DDX41, DDX43, DDX46, DDX47, DDX5, DDX52, DDX53, DDX54, DDX55, DDX59, DDX59-AS1, DDX6, DDX60L, DECR1, DECR2, DEDD, DEDD2, DEGS1, DELE1, DEMA1, DENND2A, DENND2B, DENND3,
DENND3-AS1, DENND4A, DENND4B, DENND4C, DENND5B-AS1, DENND6B, DENR, DEPDC1B, DEPDC7, DERA, DERL1, DERL2, DERL3, DESI1, DESI2, DEUP1, DEXI, DFFA, DFFB, DGAT1, DGCR8, DGKH, DGUOK, DHCR24, DHDH,
DHFR, DHFR2, DHODH, DHPS, DHRS1, DHRS2, DHRS3, DHRS4, DHRS4-AS1, DHRS7B, DHTKD1, DHX29, DHX30, DHX32, DHX33, DHX34, DHX36, DHX37, DHX38, DHX57, DHX58, DHX9, DIABLO, DIAPH1, DIAPH3,
DICER1, DICER1-AS1, DIDO1, DIMT1, DIO1, DIO3OS, DIP2A, DIPK1B, DIPK2A, DIS3, DIS3L2, DISC1, DIXDC1, DKC1, DKK1, DKKL1, DLAT, DLC1, DLD, DLEC1, DLEU1-AS1, DLEU2, DLG1, DLG2, DLG4,
DLGAP3, DLGAP4, DLGAP5, DLL1, DLST, DLX2, DLX2-DT, DLX4, DMAC2, DMAC2L, DMAP1, DMC1, DMKN, DMTF1, DMTN, DMWD, DMXL1, DMXL2, DNA2, DNAAF1, DNAAF10, DNAAF11, DNAAF19, DNAAF2, DNAAF3,
DNAAF4, DNAAF4-CCPG1, DNAAF5, DNAAF6, DNAH1, DNAH10, DNAH11, DNAH12, DNAH2, DNAH3, DNAH6, DNAH7, DNAH9, DNAI1, DNAI2, DNAI3, DNAI4, DNAI7, DNAJA1, DNAJA2, DNAJA2-DT, DNAJA3, DNAJB1, DNAJB11, DNAJB13,
DNAJB2, DNAJB4, DNAJB5, DNAJB5-DT, DNAJB6, DNAJB8, DNAJB9, DNAJC1, DNAJC10, DNAJC13, DNAJC14, DNAJC16, DNAJC18, DNAJC19, DNAJC2, DNAJC24, DNAJC25, DNAJC25-GNG10, DNAJC27, DNAJC27-AS1, DNAJC28, DNAJC30, DNAJC5, DNAJC5B, DNAJC7,
DNAJC9-AS1, DNAL1, DNAL4, DNALI1, DNASE2, DNER, DNM1, DNM1L, DNM2, DNM3, DNMT1, DNMT3B, DNPEP, DNPEP-AS1, DNPH1, DNTTIP1, DNTTIP2, DOC2A, DOCK10, DOCK4, DOHH, DOK1, DONSON, DOP1A, DOP1B,
DPAGT1, DPCD, DPEP2NB, DPF1, DPF2, DPF3, DPH1, DPH3, DPH5, DPH5-DT, DPH6-DT, DPM1, DPM2, DPP7, DPY19L1, DPY19L2, DPY19L2P1, DPY19L2P2, DPY19L2P4, DPY19L2P5, DPY19L3, DPY19L4, DPY30, DPYSL5, DR1,
DRAM1, DRC1, DRC10, DRC12, DRC2, DRC3, DRC4, DRC5, DRC7, DRC8, DRC9, DRG2, DSCAM-AS1, DSE, DSG1-AS1, DSN1, DST, DSTN, DSTYK, DTD2, DTL, DTNA, DTWD1, DTWD2, DTX3,
DTYMK, DUS1L, DUS2, DUS3L, DUSP1, DUSP10, DUSP11, DUSP12, DUSP14, DUSP18, DUSP19, DUSP21, DUSP23, DUSP28, DUSP3, DUSP6, DUT, DVL2, DVL3, DXO, DYDC1, DYDC2, DYM, DYNC2H1, DYNC2I1,
DYNC2I2, DYNC2LI1, DYNLL1, DYNLRB1, DYNLRB2, DYNLT1, DYNLT2, DYNLT2B, DYNLT3, DYNLT4, DYRK1A, DYRK1B, DYRK2, DYRK3, DYRK4, DZANK1, DZIP1, DZIP1L, DZIP3, E2F3, E2F5, E2F6, E2F7, E2F8, E4F1,
EAF1, EAF2, EAPP, EARS2, EBF2, EBLN3P, EBNA1BP2, EBP, ECD, ECE1, ECE2, ECH1, ECHDC1, ECHDC2, ECHDC3, ECI1, ECSIT, ECT2, EDC3, EDDM13, EDEM3, EDF1, EDRF1, EDRF1-DT, EED,
EEF1A1, EEF1A1P23, EEF1A1P45, EEF1AKMT1, EEF1AKMT2, EEF1G, EEF2KMT, EEFSEC, EEIG1, EEPD1, EFCAB10, EFCAB11, EFCAB12, EFCAB5, EFCAB6, EFCAB6-DT, EFCAB7, EFEMP2, EFHB, EFHC1, EFHC2, EFHD2, EFL1, EFNA1, EFNA3,
EFNA4, EFNA4-EFNA3, EFNB1, EFR3A, EFTUD2, EGLN2, EGLN3, EGR1, EGR3, EHBP1, EHD1, EHD4, EHHADH, EHMT1, EHMT2, EID1, EID2B, EIF1, EIF1AD, EIF1B, EIF2A, EIF2AK1, EIF2AK3, EIF2AK3-DT, EIF2AK4,
EIF2B1, EIF2B2, EIF2B3, EIF2B4, EIF2B5, EIF2S1, EIF2S2, EIF3B, EIF3D, EIF3E, EIF3G, EIF3H, EIF3I, EIF3J, EIF3J-DT, EIF3L, EIF3M, EIF4A1, EIF4A2, EIF4A3, EIF4E2, EIF4E3, EIF4EBP3, EIF4ENIF1, EIF4G1
